Organism: Homo sapiens
Source: Harmonizome dataset GO Biological Process Annotations 2025
Set type: biological process
Association: gene-biological process associations from curated gene annotations
Measurement: association by literature curation

Genes (171):
PROX1, MARF1, KDM4A, MITF, TMPRSS4, HNRNPAB, TRIM48, ALPK2, EOLA1, TRIM51, GDNF, AHR, KDM4E, FOXP1, CAVIN4, YBX1, PDGFA, IHH, TRIM22, TAPBP, GNB3, AFF4, MEGF8, ATRAID, PHOX2B,
KDM4D, TRIM49C, PTRH2, PEG3, TRIM11, ADNP2, HMG20A, TRIM39, ST18, MEFV, CGGBP1, AFF2, TRIM44, LHX1, SLC48A1, ING4, TOB1, SLC8A2, TRIM38, TXK, SLC8A1, KDM4C, YBX3, NFKBIZ, PDZD2,
TRIM77, SETD2, CNRIP1, POU5F1, SOX2, CRNN, KDM6A, TRIM64C, ATXN7L3B, CHD7, MYC, TRIM61, JADE1, ASCL1, TP73, PRDM4, RFPL2, PRDM12, PTPRC, STX1B, ZNF711, TRIM43B, NELL1, CIAO3, SIRPA,
TRIM5, TRIM51G, KDM6B, YBX2, CDK6, RFPL4B, TRIM43, DPPA5, TRIM49D2, GATA1, STX3, KAT7, PSEN1, HMG20B, CHD6, RABL3, SORT1, DAXX, TRIM64, TRIM49, TRIM21, JADE3, ZNF683, VHL, ATP1B1,
TRIM6-TRIM34, NANOG, FEZF2, C1D, TCF19, JARID2, FUBP1, MBD4, PRDM9, UBAP2, CDK4, TRIM68, INSM1, IGF1, UNCX, ZNF22, RFPL1, EDN3, JADE2, HMHB1, ADNP, PRDM13, HIF1A, FZR1, COMMD3-BMI1,
CDK3, RO60, TOM1L1, TRIM49B, IL10, PRDM6, TRIM17, MTPN, TARDBP, UTY, TRIM58, DHH, PTHLH, ANKRA2, APLNR, ZFP36L1, SHH, COQ7, TRIM75, HNRNPDL, AFF3, TRIM4, RFPL4AL1, TSKU, IFNB1,
ING5, KDM4B, SART3, APP, KDM4F, RFPL3, NFKBID, TGFBR1, CDK2, TRIM64B, NKAPL, HNRNPD, ZC3H12A, AFF1, TRIM60, TREM2, MEAF6, TOB2, RFPL4A, STOX1, AIF1

Gene list: regulation of macromolecule biosynthetic process
Any process that modulates the rate, frequency or extent of the chemical reactions and pathways resulting in the formation of a macromolecule, any molecule of high relative molecular mass, the structure of which essentially comprises the multiple repetition of units derived, actually or conceptually, from molecules of low relative molecular mass. (Gene Ontology, GO_0010556)
Link: http://amigo.geneontology.org/amigo/term/GO:0010556
